NAC050 binding targets
Arabidopsis thaliana, Plant Cistrome DAP-seq (O'Malley et al. 2016)

Family: NAC
Product: NAC domain containing protein 50
GEO sample: GSM1925552
Assay: DAP-seq on PCR-amplified, unmethylated leaf genomic DNA
Peaks: 11167
Target rule: peak summit from 1,000 bp upstream to 200 bp downstream of the gene start

Genes with a peak near their start (3220):
3BETAHSD/D1, 5-FCL, A/N-InvD, A7, AAC3, AACT1, AAE14, AAE15, AARE, AATP1, ABAP1, ABC4, ABCA11, ABCA12, ABCA3, ABCA6, ABCA7, ABCA8, ABCB11, ABCB12, ABCB13, ABCB17, ABCB3, ABCC10, ABCC13,
ABCC15, ABCE2, ABCE3, ABCF2, ABCG10, ABCG16, ABCG2, ABCG20, ABCG26, ABCG28, ABCG35, ABCG41, ABCI1, ABCI9, ABI5, ABO6, ACA4, ACA9, ACBP2, ACHT3, ACOS5, ACP4, ACR8, ACS11, ACS2,
ACS6, ACS8, ACX2, ACYB-2, ADF5, AFP2, AGC1.5, AGC2-1, AGL101, AGL103, AGL105, AGL17, AGL30, AGL50, AGL51, AGL52, AGL55, AGL56, AGL78, AGL80, AGL83, AGL86, AGL94, AGO3, AGO6,
AGO7, AGP13, AHL1, AIG1, AIP3, AIRP1, AIRP2, AKR4C8, AL3, AL7, ALA2, ALA3, ALD1, ALDH3H1, ALMT6, AMY1, ANAC087, ANNAT4, ANX2, AO1, AOC1, AOX1A, AOX1B, AOX1C, APD4,
APG8A, APK2A, APS2, APX3, APX5, APX6, ARI10, ARI12, ARI13, ARI14, ARI16, ARI9, ARO1, ARP2, arpc2b, ARPC3, ASAT1, ASG3, ASHR2, ASL1, ASN3, AT-HSFA5, AT1G01170, AT1G01180, AT1G01320,
AT1G01390, AT1G01400, AT1G01453, AT1G01630, AT1G02330, AT1G02540, AT1G02550, AT1G02570, AT1G02575, AT1G02670, AT1G03640, AT1G03660, AT1G03670, AT1G03740, AT1G03960, AT1G03990, AT1G04090, AT1G04340, AT1G04380, AT1G04390, AT1G04645, AT1G04800, AT1G04810, AT1G04910, AT1G04990,
AT1G05240, AT1G05270, AT1G05330, AT1G05510, AT1G05562, AT1G05615, AT1G05670, AT1G05700, AT1G05990, AT1G06030, AT1G06135, AT1G06148, AT1G06330, AT1G06645, AT1G06923, AT1G06925, AT1G07120, AT1G07190, AT1G07450, AT1G07460, AT1G07500, AT1G07550, AT1G07560, AT1G07615, AT1G08040,
AT1G08340, AT1G08790, AT1G09170, AT1G09176, AT1G09370, AT1G09400, AT1G09410, AT1G09820, AT1G09870, AT1G09880, AT1G10050, AT1G10090, AT1G10300, AT1G10530, AT1G10800, AT1G10810, AT1G11030, AT1G11240, AT1G11510, AT1G11520, AT1G11620, AT1G11684, AT1G11800, AT1G11850, AT1G11860,
AT1G12460, AT1G12590, AT1G12850, AT1G12855, AT1G12960, AT1G13160, AT1G13200, AT1G13310, AT1G13470, AT1G13480, AT1G13485, AT1G13640, AT1G13670, AT1G13750, AT1G13755, AT1G13920, AT1G14060, AT1G14250, AT1G14270, AT1G15385, AT1G15450, AT1G15680, AT1G15860, AT1G15920, AT1G16000,
AT1G16225, AT1G16560, AT1G16705, AT1G16770, AT1G16858, AT1G16860, AT1G16905, AT1G16950, AT1G17030, AT1G17160, AT1G17310, AT1G17430, AT1G17620, AT1G17910, AT1G17960, AT1G18060, AT1G18210, AT1G18265, AT1G18360, AT1G18382, AT1G18486, AT1G18490, AT1G18960, AT1G19020, AT1G19040,
AT1G19310, AT1G19320, AT1G19390, AT1G19410, AT1G19485, AT1G19690, AT1G19930, AT1G20130, AT1G20170, AT1G20180, AT1G20240, AT1G20400, AT1G20460, AT1G20520, AT1G20670, AT1G20680, AT1G20800, AT1G20920, AT1G21340, AT1G21470, AT1G21480, AT1G21500, AT1G21520, AT1G21528, AT1G21529,
AT1G21990, AT1G22080, AT1G22290, AT1G22651, AT1G22660, AT1G23040, AT1G23240, AT1G23250, AT1G23450, AT1G23460, AT1G23510, AT1G23520, AT1G23530, AT1G23560, AT1G23700, AT1G23710, AT1G23810, AT1G23830, AT1G23840, AT1G24030, AT1G24062, AT1G24068, AT1G24200, AT1G24210, AT1G24220,
AT1G24230, AT1G24250, AT1G24267, AT1G24420, AT1G24430, AT1G24530, AT1G24575, AT1G24580, AT1G26200, AT1G26320, AT1G26350, AT1G26380, AT1G26390, AT1G26400, AT1G26410, AT1G26420, AT1G26430, AT1G26650, AT1G26680, AT1G26730, AT1G26797, AT1G26800, AT1G26970, AT1G27000, AT1G27050,
AT1G27260, AT1G27270, AT1G27660, AT1G27700, AT1G28000, AT1G28020, AT1G28260, AT1G28281, AT1G28590, AT1G28610, AT1G28700, AT1G28860, AT1G28870, AT1G28880, AT1G29020, AT1G29025, AT1G29100, AT1G29200, AT1G29210, AT1G29465, AT1G29570, AT1G29580, AT1G29660, AT1G29720, AT1G29760,
AT1G29870, AT1G30350, AT1G30515, AT1G30660, AT1G30670, AT1G30680, AT1G30755, AT1G30757, AT1G30910, AT1G31080, AT1G31370, AT1G31520, AT1G31550, AT1G31670, AT1G31720, AT1G32030, AT1G32140, AT1G32250, AT1G32470, AT1G32710, AT1G32880, AT1G32910, AT1G32920, AT1G33010, AT1G33290,
AT1G33420, AT1G33470, AT1G33530, AT1G33670, AT1G33710, AT1G33811, AT1G33820, AT1G33840, AT1G33925, AT1G34050, AT1G34070, AT1G34420, AT1G34480, AT1G34490, AT1G34570, AT1G34575, AT1G34580, AT1G35330, AT1G35350, AT1G35420, AT1G36922, AT1G41920, AT1G42980, AT1G43010, AT1G43600,
AT1G43610, AT1G43630, AT1G43665, AT1G44080, AT1G44130, AT1G44180, AT1G45238, AT1G45240, AT1G45688, AT1G46840, AT1G46912, AT1G46984, AT1G47280, AT1G47390, AT1G47680, AT1G47800, AT1G47885, AT1G48190, AT1G48195, AT1G48220, AT1G48400, AT1G48510, AT1G48610, AT1G48970, AT1G49110,
AT1G49140, AT1G49150, AT1G49350, AT1G49390, AT1G49405, AT1G49730, AT1G49830, AT1G49832, AT1G49870, AT1G49900, AT1G50070, AT1G50100, AT1G50440, AT1G50575, AT1G50580, AT1G50680, AT1G50690, AT1G50870, AT1G50890, AT1G50930, AT1G51120, AT1G51130, AT1G51650, AT1G51840, AT1G51900,
AT1G51930, AT1G51970, AT1G52220, AT1G52315, AT1G52325, AT1G52330, AT1G52430, AT1G52450, AT1G52550, AT1G52780, AT1G52855, AT1G53010, AT1G53325, AT1G53550, AT1G53640, AT1G53660, AT1G53705, AT1G53815, AT1G53820, AT1G53930, AT1G54095, AT1G54220, AT1G54230, AT1G54640, AT1G54680,
AT1G55040, AT1G55070, AT1G55210, AT1G55240, AT1G55450, AT1G55460, AT1G55615, AT1G55660, AT1G55690, AT1G55760, AT1G55840, AT1G56150, AT1G56400, AT1G57565, AT1G57630, AT1G57690, AT1G57720, AT1G58037, AT1G58090, AT1G58120, AT1G58122, AT1G58170, AT1G58245, AT1G58602, AT1G59722,
AT1G59950, AT1G60080, AT1G60240, AT1G60380, AT1G60460, AT1G60505, AT1G60750, AT1G61095, AT1G61097, AT1G61170, AT1G61270, AT1G61360, AT1G61470, AT1G61475, AT1G61480, AT1G61610, AT1G61640, AT1G61710, AT1G61760, AT1G61880, AT1G61960, AT1G62130, AT1G62150, AT1G62160, AT1G62170,
AT1G62310, AT1G62680, AT1G62690, AT1G62820, AT1G62935, AT1G62950, AT1G63100, AT1G63310, AT1G63340, AT1G63350, AT1G63430, AT1G63510, AT1G63520, AT1G63530, AT1G63535, AT1G63550, AT1G63570, AT1G64010, AT1G64020, AT1G64050, AT1G64107, AT1G64295, AT1G64320, AT1G64330, AT1G64600,
AT1G64625, AT1G64680, AT1G64800, AT1G64910, AT1G64920, AT1G65080, AT1G65110, AT1G65120, AT1G65130, AT1G65140, AT1G65150, AT1G65160, AT1G65170, AT1G65295, AT1G65342, AT1G65570, AT1G65907, AT1G66130, AT1G66510, AT1G66660, AT1G66810, AT1G66820, AT1G66900, AT1G66910, AT1G66920,
AT1G66930, AT1G66940, AT1G67000, AT1G67020, AT1G67238, AT1G67470, AT1G67520, AT1G67855, AT1G67856, AT1G68500, AT1G68526, AT1G68850, AT1G69325, AT1G69460, AT1G69470, AT1G69480, AT1G69550, AT1G69572, AT1G69630, AT1G69790, AT1G69860, AT1G69890, AT1G69990, AT1G70030, AT1G70110,
AT1G70120, AT1G70250, AT1G70420, AT1G70550, AT1G70630, AT1G71015, AT1G71140, AT1G71280, AT1G71290, AT1G71300, AT1G71370, AT1G71410, AT1G71530, AT1G71940, AT1G72130, AT1G72220, AT1G72290, AT1G72350, AT1G72460, AT1G72620, AT1G72720, AT1G72760, AT1G72790, AT1G72800, AT1G73040,
AT1G73110, AT1G73120, AT1G73320, AT1G73340, AT1G73480, AT1G73602, AT1G73710, AT1G73780, AT1G73875, AT1G73900, AT1G73950, AT1G74220, AT1G74410, AT1G74800, AT1G74820, AT1G74870, AT1G74875, AT1G74910, AT1G74929, AT1G75090, AT1G75260, AT1G75600, AT1G75720, AT1G76200, AT1G76250,
AT1G76360, AT1G76370, AT1G76700, AT1G76770, AT1G76780, AT1G76830, AT1G76892, AT1G77150, AT1G77480, AT1G77570, AT1G77730, AT1G77750, AT1G77932, AT1G78265, AT1G78520, AT1G78720, AT1G78750, AT1G78820, AT1G78940, AT1G78990, AT1G79030, AT1G79150, AT1G79190, AT1G79390, AT1G79480,
AT1G79640, AT1G80150, AT1G80230, AT1G80320, AT1G80380, AT1G80470, AT2G01023, AT2G01300, AT2G01370, AT2G01554, AT2G01560, AT2G01870, AT2G01920, AT2G02410, AT2G02660, AT2G02720, AT2G02890, AT2G02900, AT2G02970, AT2G03130, AT2G03250, AT2G03460, AT2G03565, AT2G03580, AT2G03610,
AT2G03750, AT2G03810, AT2G04050, AT2G04070, AT2G05060, AT2G05330, AT2G05360, AT2G05420, AT2G05430, AT2G05580, AT2G05600, AT2G05910, AT2G06908, AT2G07213, AT2G08986, AT2G10340, AT2G10560, AT2G11620, AT2G11778, AT2G12461, AT2G12475, AT2G13500, AT2G13630, AT2G13900, AT2G15128,
AT2G15130, AT2G15300, AT2G15325, AT2G15345, AT2G15500, AT2G15640, AT2G15670, AT2G15695, AT2G15710, AT2G15880, AT2G16018, AT2G16300, AT2G16360, AT2G16450, AT2G17710, AT2G17740, AT2G17845, AT2G17920, AT2G18190, AT2G18193, AT2G18270, AT2G18330, AT2G18340, AT2G18670, AT2G18720,
AT2G18721, AT2G18860, AT2G18917, AT2G19080, AT2G19210, AT2G19310, AT2G19320, AT2G19410, AT2G19530, AT2G19630, AT2G19700, AT2G19710, AT2G19750, AT2G19890, AT2G19893, AT2G19920, AT2G20360, AT2G20440, AT2G20500, AT2G20720, AT2G20760, AT2G20805, AT2G20970, AT2G21195, AT2G21210,
AT2G21220, AT2G21480, AT2G21510, AT2G21550, AT2G21640, AT2G21760, AT2G21780, AT2G21980, AT2G22200, AT2G22201, AT2G22520, AT2G22650, AT2G22660, AT2G22955, AT2G23060, AT2G23100, AT2G23110, AT2G23270, AT2G23390, AT2G23400, AT2G23690, AT2G23830, AT2G23834, AT2G24255, AT2G24310,
AT2G24370, AT2G24380, AT2G24390, AT2G24410, AT2G24420, AT2G24513, AT2G24545, AT2G24550, AT2G24620, AT2G24680, AT2G25330, AT2G25500, AT2G25510, AT2G25970, AT2G26440, AT2G26490, AT2G26850, AT2G27280, AT2G27410, AT2G27505, AT2G27520, AT2G27700, AT2G27710, AT2G27730, AT2G27740,
AT2G28725, AT2G28970, AT2G29020, AT2G29040, AT2G29065, AT2G29220, AT2G29250, AT2G29300, AT2G29360, AT2G29452, AT2G29780, AT2G29790, AT2G29800, AT2G29820, AT2G29870, AT2G29930, AT2G30180, AT2G30505, AT2G30540, AT2G30550, AT2G30840, AT2G30850, AT2G30942, AT2G31335, AT2G31345,
AT2G31410, AT2G31460, AT2G31710, AT2G31725, AT2G31850, AT2G31862, AT2G31990, AT2G32020, AT2G32050, AT2G32130, AT2G32320, AT2G32470, AT2G32500, AT2G32600, AT2G32820, AT2G32870, AT2G32880, AT2G32905, AT2G32910, AT2G33090, AT2G33180, AT2G33190, AT2G33200, AT2G33300, AT2G33390,
AT2G33655, AT2G33710, AT2G33855, AT2G34030, AT2G34170, AT2G34200, AT2G34224, AT2G34230, AT2G34238, AT2G34240, AT2G34290, AT2G34355, AT2G34380, AT2G34530, AT2G34540, AT2G34840, AT2G34890, AT2G34970, AT2G35215, AT2G35420, AT2G35430, AT2G35470, AT2G35480, AT2G35605, AT2G35744,
AT2G35747, AT2G35750, AT2G35945, AT2G36053, AT2G36130, AT2G36430, AT2G36540, AT2G36920, AT2G37400, AT2G37470, AT2G37660, AT2G37800, AT2G38100, AT2G38150, AT2G38350, AT2G38380, AT2G38390, AT2G38790, AT2G38823, AT2G38900, AT2G39320, AT2G39410, AT2G39650, AT2G39750, AT2G39782,
AT2G39790, AT2G39855, AT2G39920, AT2G40130, AT2G40200, AT2G40240, AT2G40450, AT2G40860, AT2G40910, AT2G41150, AT2G41330, AT2G41415, AT2G41445, AT2G41473, AT2G41475, AT2G41600, AT2G41730, AT2G41770, AT2G41780, AT2G41910, AT2G41950, AT2G42180, AT2G42190, AT2G42450, AT2G42470,
AT2G42480, AT2G42485, AT2G42670, AT2G42910, AT2G42920, AT2G42930, AT2G42980, AT2G43280, AT2G43340, AT2G43480, AT2G43700, AT2G43745, AT2G43890, AT2G43930, AT2G43960, AT2G44130, AT2G44320, AT2G44330, AT2G44360, AT2G44390, AT2G44400, AT2G44580, AT2G44710, AT2G44730, AT2G44930,
AT2G44940, AT2G45406, AT2G45670, AT2G45720, AT2G46170, AT2G46190, AT2G46308, AT2G46490, AT2G46600, AT2G47010, AT2G47560, AT2G47880, AT2G47890, AT3G01030, AT3G01085, AT3G01190, AT3G01202, AT3G01313, AT3G01316, AT3G01324, AT3G01410, AT3G01430, AT3G01513, AT3G01760, AT3G01961,
AT3G02100, AT3G02280, AT3G02420, AT3G02430, AT3G02590, AT3G02650, AT3G02670, AT3G03270, AT3G03405, AT3G03510, AT3G03845, AT3G03847, AT3G03852, AT3G03930, AT3G04050, AT3G04150, AT3G04200, AT3G04330, AT3G04360, AT3G04540, AT3G04590, AT3G04600, AT3G04660, AT3G04900, AT3G04903,
AT3G05160, AT3G05170, AT3G05193, AT3G05327, AT3G05350, AT3G05440, AT3G05450, AT3G05460, AT3G05741, AT3G05746, AT3G05810, AT3G05950, AT3G06220, AT3G06240, AT3G06390, AT3G06520, AT3G06640, AT3G06780, AT3G06880, AT3G06890, AT3G07070, AT3G07115, AT3G07500, AT3G07540, AT3G07570,
AT3G07820, AT3G07830, AT3G08600, AT3G08610, AT3G08620, AT3G08670, AT3G09120, AT3G09130, AT3G09320, AT3G09330, AT3G09405, AT3G09510, AT3G09540, AT3G09550, AT3G09960, AT3G10320, AT3G10350, AT3G10430, AT3G10440, AT3G10460, AT3G10580, AT3G10585, AT3G10590, AT3G10680, AT3G10760,
AT3G10986, AT3G11280, AT3G11350, AT3G11380, AT3G11385, AT3G11395, AT3G11415, AT3G11560, AT3G11600, AT3G11640, AT3G11770, AT3G12190, AT3G12420, AT3G12502, AT3G12540, AT3G12775, AT3G12850, AT3G12860, AT3G12950, AT3G13010, AT3G13230, AT3G13432, AT3G13500, AT3G13600, AT3G13680,
AT3G13800, AT3G13845, AT3G13882, AT3G13900, AT3G14100, AT3G14170, AT3G14510, AT3G14520, AT3G14855, AT3G14970, AT3G15040, AT3G15111, AT3G15290, AT3G15534, AT3G15770, AT3G15860, AT3G15960, AT3G16350, AT3G16510, AT3G16680, AT3G16851, AT3G16880, AT3G16930, AT3G17265, AT3G17530,
AT3G17620, AT3G17626, AT3G17845, AT3G18120, AT3G18170, AT3G18180, AT3G18620, AT3G18640, AT3G18670, AT3G18680, AT3G18840, AT3G18880, AT3G18950, AT3G19055, AT3G19235, AT3G19320, AT3G19330, AT3G19500, AT3G19508, AT3G19610, AT3G19615, AT3G19790, AT3G20160, AT3G20200, AT3G20220,
AT3G20430, AT3G20510, AT3G20650, AT3G20655, AT3G20680, AT3G20710, AT3G20720, AT3G20850, AT3G20978, AT3G21120, AT3G21130, AT3G21310, AT3G21338, AT3G21400, AT3G21570, AT3G21660, AT3G21680, AT3G21755, AT3G21781, AT3G21790, AT3G21960, AT3G22030, AT3G22080, AT3G22415, AT3G22440,
AT3G22720, AT3G23172, AT3G23270, AT3G23330, AT3G23350, AT3G23420, AT3G23460, AT3G24210, AT3G24216, AT3G24250, AT3G24255, AT3G24260, AT3G24517, AT3G24570, AT3G24580, AT3G24710, AT3G24780, AT3G24840, AT3G24850, AT3G24860, AT3G25545, AT3G25550, AT3G25570, AT3G25572, AT3G25573,
AT3G25577, AT3G25597, AT3G26130, AT3G26140, AT3G26350, AT3G26540, AT3G26580, AT3G26880, AT3G26990, AT3G27030, AT3G27090, AT3G27210, AT3G27331, AT3G27630, AT3G27640, AT3G27770, AT3G27835, AT3G27865, AT3G27900, AT3G28190, AT3G28510, AT3G28570, AT3G28580, AT3G28610, AT3G28950,
AT3G29300, AT3G29340, AT3G29720, AT3G29830, AT3G30705, AT3G30805, AT3G30840, AT3G31068, AT3G32030, AT3G43250, AT3G43623, AT3G43750, AT3G43850, AT3G43910, AT3G43930, AT3G43940, AT3G43950, AT3G44006, AT3G44090, AT3G44100, AT3G44180, AT3G44400, AT3G44510, AT3G44620, AT3G44755,
AT3G44760, AT3G44765, AT3G44780, AT3G44810, AT3G45040, AT3G45070, AT3G45220, AT3G45310, AT3G45320, AT3G45330, AT3G45390, AT3G45400, AT3G45500, AT3G45510, AT3G45540, AT3G45670, AT3G45680, AT3G45710, AT3G45730, AT3G45740, AT3G45760, AT3G45935, AT3G45965, AT3G46050, AT3G46070,
AT3G46260, AT3G46690, AT3G46700, AT3G46800, AT3G46870, AT3G46890, AT3G46901, AT3G47080, AT3G47180, AT3G47540, AT3G47610, AT3G47660, AT3G48020, AT3G48210, AT3G48220, AT3G48390, AT3G48450, AT3G48790, AT3G49051, AT3G49055, AT3G49300, AT3G49305, AT3G49340, AT3G49400, AT3G49440,
AT3G49810, AT3G49970, AT3G50030, AT3G50160, AT3G50290, AT3G50400, AT3G50430, AT3G50610, AT3G50640, AT3G50674, AT3G50695, AT3G50751, AT3G50810, AT3G50910, AT3G51190, AT3G51220, AT3G51320, AT3G51325, AT3G51360, AT3G51670, AT3G51690, AT3G52260, AT3G52320, AT3G52330, AT3G52345,
AT3G52350, AT3G52460, AT3G52510, AT3G52700, AT3G52830, AT3G53040, AT3G53250, AT3G53294, AT3G53320, AT3G53490, AT3G53550, AT3G53810, AT3G53980, AT3G54000, AT3G54060, AT3G54130, AT3G54290, AT3G54410, AT3G54440, AT3G54450, AT3G54520, AT3G54530, AT3G55080, AT3G55190, AT3G55550,
AT3G55710, AT3G55890, AT3G55920, AT3G56050, AT3G56160, AT3G56180, AT3G56230, AT3G56350, AT3G56360, AT3G56410, AT3G56510, AT3G56540, AT3G56610, AT3G56740, AT3G56760, AT3G56930, AT3G57020, AT3G57250, AT3G57460, AT3G57680, AT3G57720, AT3G57790, AT3G57800, AT3G57840, AT3G57850,
AT3G57950, AT3G57960, AT3G57970, AT3G58020, AT3G58150, AT3G58210, AT3G58220, AT3G58250, AT3G58270, AT3G58280, AT3G58300, AT3G58320, AT3G58330, AT3G58340, AT3G58360, AT3G58400, AT3G58410, AT3G58420, AT3G58820, AT3G58860, AT3G58877, AT3G59110, AT3G59130, AT3G59170, AT3G59240,
AT3G59250, AT3G59260, AT3G59330, AT3G59455, AT3G59620, AT3G59695, AT3G59840, AT3G60050, AT3G60070, AT3G60075, AT3G60080, AT3G60090, AT3G60110, AT3G60328, AT3G60340, AT3G60410, AT3G60420, AT3G60560, AT3G60760, AT3G60960, AT3G61035, AT3G61111, AT3G61290, AT3G61300, AT3G61389,
AT3G61720, AT3G61790, AT3G61920, AT3G61930, AT3G61950, AT3G62010, AT3G62270, AT3G62850, AT3G63003, AT3G63006, AT3G63290, AT3G63320, AT3G63360, AT3G63380, AT4G00232, AT4G00234, AT4G00315, AT4G00467, AT4G00560, AT4G00600, AT4G00780, AT4G00893, AT4G00920, AT4G01023, AT4G01130,
AT4G01270, AT4G01535, AT4G01640, AT4G01760, AT4G01810, AT4G01985, AT4G02100, AT4G02170, AT4G02230, AT4G02655, AT4G02760, AT4G02870, AT4G02880, AT4G03200, AT4G03290, AT4G03370, AT4G03450, AT4G03620, AT4G03630, AT4G03830, AT4G04090, AT4G04404, AT4G04690, AT4G04980, AT4G05040,
AT4G05240, AT4G05260, AT4G05265, AT4G05270, AT4G05310, AT4G05380, AT4G05430, AT4G05494, AT4G05540, AT4G07670, AT4G07932, AT4G08160, AT4G08280, AT4G08351, AT4G08360, AT4G08555, AT4G08640, AT4G08730, AT4G08740, AT4G08760, AT4G08895, AT4G09100, AT4G09120, AT4G09130, AT4G09300,
AT4G09440, AT4G09690, AT4G09940, AT4G09950, AT4G09970, AT4G10010, AT4G10190, AT4G10320, AT4G10430, AT4G10480, AT4G10507, AT4G10520, AT4G10596, AT4G10820, AT4G11175, AT4G11560, AT4G11570, AT4G11580, AT4G11590, AT4G11680, AT4G11690, AT4G11700, AT4G11770, AT4G12065, AT4G12190,
AT4G12731, AT4G12735, AT4G12930, AT4G12940, AT4G13100, AT4G13220, AT4G13266, AT4G13440, AT4G13500, AT4G13505, AT4G13680, AT4G13840, AT4G14225, AT4G14226, AT4G14251, AT4G14370, AT4G14380, AT4G14530, AT4G14615, AT4G14815, AT4G15040, AT4G15050, AT4G15420, AT4G15545, AT4G15810,
AT4G15820, AT4G16015, AT4G16030, AT4G16050, AT4G16070, AT4G16095, AT4G16200, AT4G16230, AT4G16355, AT4G16490, AT4G16550, AT4G16720, AT4G16745, AT4G16920, AT4G16930, AT4G17210, AT4G17260, AT4G17270, AT4G17560, AT4G17700, AT4G17713, AT4G17780, AT4G17990, AT4G18080, AT4G18100,
AT4G18450, AT4G18540, AT4G18920, AT4G19250, AT4G19460, AT4G19580, AT4G19720, AT4G19770, AT4G19800, AT4G19820, AT4G19830, AT4G19900, AT4G19980, AT4G20095, AT4G20100, AT4G20210, AT4G20220, AT4G20250, AT4G20362, AT4G20790, AT4G20860, AT4G21240, AT4G21250, AT4G21260, AT4G21300,
AT4G21630, AT4G21700, AT4G21770, AT4G21780, AT4G22265, AT4G22305, AT4G22310, AT4G22380, AT4G22460, AT4G22470, AT4G22485, AT4G22580, AT4G22592, AT4G22754, AT4G22758, AT4G22940, AT4G23360, AT4G23380, AT4G23460, AT4G23510, AT4G23580, AT4G24170, AT4G24290, AT4G24300, AT4G24310,
AT4G24750, AT4G24910, AT4G25070, AT4G25090, AT4G25290, AT4G25580, AT4G25740, AT4G25800, AT4G26005, AT4G26170, AT4G26340, AT4G26350, AT4G26370, AT4G26375, AT4G26380, AT4G26385, AT4G26390, AT4G26480, AT4G26582, AT4G26830, AT4G27050, AT4G27290, AT4G27390, AT4G27400, AT4G27570,
AT4G27660, AT4G27885, AT4G27890, AT4G27900, AT4G28150, AT4G28160, AT4G28200, AT4G28330, AT4G28380, AT4G28430, AT4G28450, AT4G28460, AT4G28815, AT4G29030, AT4G29120, AT4G29250, AT4G29560, AT4G29710, AT4G29905, AT4G29970, AT4G30030, AT4G30040, AT4G30050, AT4G30310, AT4G30650,
AT4G30872, AT4G30910, AT4G31010, AT4G31030, AT4G31070, AT4G31170, AT4G31330, AT4G31398, AT4G31460, AT4G31615, AT4G31620, AT4G32060, AT4G32080, AT4G32175, AT4G32440, AT4G32510, AT4G32785, AT4G32790, AT4G33070, AT4G33150, AT4G33170, AT4G33280, AT4G33490, AT4G33610, AT4G33660,
AT4G33666, AT4G33820, AT4G33840, AT4G33900, AT4G33920, AT4G33970, AT4G34170, AT4G34215, AT4G34220, AT4G34330, AT4G34730, AT4G34930, AT4G35030, AT4G35220, AT4G35263, AT4G35589, AT4G35655, AT4G35670, AT4G35710, AT4G35733, AT4G35980, AT4G36420, AT4G36580, AT4G36610, AT4G36790,
AT4G36988, AT4G37030, AT4G37170, AT4G37175, AT4G37409, AT4G37420, AT4G37510, AT4G37710, AT4G37860, AT4G38552, AT4G38560, AT4G38780, AT4G38781, AT4G38790, AT4G38825, AT4G38840, AT4G38870, AT4G39020, AT4G39110, AT4G39290, AT4G39300, AT4G39345, AT4G39530, AT4G39670, AT4G39672,
AT4G39810, AT4G39838, AT4G39840, AT4G39952, AT4G40085, AT5G01010, AT5G01070, AT5G01075, AT5G01120, AT5G01140, AT5G01150, AT5G01320, AT5G01734, AT5G01740, AT5G01790, AT5G01800, AT5G02140, AT5G02170, AT5G02385, AT5G02420, AT5G02460, AT5G02610, AT5G03450, AT5G03452, AT5G03480,
AT5G03490, AT5G03550, AT5G03580, AT5G03590, AT5G03620, AT5G03668, AT5G03930, AT5G03944, AT5G03990, AT5G04000, AT5G04030, AT5G04267, AT5G04700, AT5G04910, AT5G04980, AT5G05190, AT5G05230, AT5G05250, AT5G05750, AT5G05880, AT5G05900, AT5G05910, AT5G06010, AT5G06520, AT5G06755,
AT5G06790, AT5G06890, AT5G06930, AT5G06970, AT5G06980, AT5G07090, AT5G07340, AT5G07600, AT5G07610, AT5G07910, AT5G08250, AT5G08270, AT5G09280, AT5G09290, AT5G09560, AT5G09770, AT5G09940, AT5G10210, AT5G10340, AT5G10620, AT5G10660, AT5G10730, AT5G11400, AT5G11410, AT5G11412,
AT5G11490, AT5G11750, AT5G11820, AT5G11830, AT5G11840, AT5G11930, AT5G11990, AT5G12070, AT5G12100, AT5G12236, AT5G12280, AT5G12340, AT5G13140, AT5G13210, AT5G13340, AT5G13350, AT5G13380, AT5G13520, AT5G13940, AT5G14011, AT5G14150, AT5G14550, AT5G14560, AT5G14602, AT5G14610,
AT5G14690, AT5G14890, AT5G14910, AT5G14980, AT5G14990, AT5G14995, AT5G15000, AT5G15110, AT5G15390, AT5G15570, AT5G15853, AT5G16090, AT5G16200, AT5G16285, AT5G16286, AT5G16330, AT5G16360, AT5G16420, AT5G16430, AT5G16730, AT5G16930, AT5G17130, AT5G17350, AT5G17580, AT5G17650,
AT5G17730, AT5G17740, AT5G17830, AT5G17970, AT5G17980, AT5G18030, AT5G18090, AT5G18130, AT5G18160, AT5G18220, AT5G18420, AT5G18661, AT5G18850, AT5G18910, AT5G18920, AT5G18970, AT5G19473, AT5G19860, AT5G19880, AT5G20060, AT5G20440, AT5G20660, AT5G20885, AT5G20940, AT5G21080,
AT5G22190, AT5G22210, AT5G22550, AT5G22555, AT5G22730, AT5G22850, AT5G22870, AT5G23390, AT5G23520, AT5G24000, AT5G24010, AT5G24040, AT5G24050, AT5G24070, AT5G24080, AT5G24190, AT5G24390, AT5G24430, AT5G24570, AT5G24640, AT5G24650, AT5G24840, AT5G24870, AT5G24879, AT5G24880,
AT5G24940, AT5G25040, AT5G25102, AT5G25320, AT5G25340, AT5G25420, AT5G25430, AT5G25470, AT5G25840, AT5G25930, AT5G26100, AT5G26114, AT5G26130, AT5G26260, AT5G26300, AT5G27010, AT5G27140, AT5G27220, AT5G27230, AT5G27310, AT5G27390, AT5G27460, AT5G27470, AT5G27850, AT5G27920,
AT5G27945, AT5G27967, AT5G28000, AT5G28210, AT5G28320, AT5G29210, AT5G32597, AT5G33370, AT5G33399, AT5G33421, AT5G35610, AT5G35631, AT5G35640, AT5G35660, AT5G35950, AT5G36190, AT5G37050, AT5G37140, AT5G37160, AT5G37200, AT5G37210, AT5G37220, AT5G37320, AT5G37420, AT5G38240,
AT5G38250, AT5G38270, AT5G38386, AT5G38390, AT5G38490, AT5G38570, AT5G38610, AT5G38700, AT5G38905, AT5G38940, AT5G39000, AT5G39010, AT5G39230, AT5G39390, AT5G39910, AT5G40040, AT5G40070, AT5G40180, AT5G40300, AT5G40450, AT5G40470, AT5G40690, AT5G40880, AT5G40981, AT5G41110,
AT5G41120, AT5G41170, AT5G41740, AT5G41765, AT5G41774, AT5G41780, AT5G42010, AT5G42053, AT5G42092, AT5G42203, AT5G42290, AT5G42410, AT5G42460, AT5G42490, AT5G42510, AT5G42850, AT5G42895, AT5G43390, AT5G43450, AT5G43455, AT5G43460, AT5G43520, AT5G44060, AT5G44300, AT5G44345,
AT5G44360, AT5G44375, AT5G44390, AT5G44450, AT5G44550, AT5G44590, AT5G44950, AT5G44960, AT5G44990, AT5G45320, AT5G45530, AT5G45573, AT5G45630, AT5G46105, AT5G46460, AT5G46490, AT5G46510, AT5G46530, AT5G46780, AT5G47030, AT5G47190, AT5G47306, AT5G47510, AT5G47800, AT5G48060,
AT5G48205, AT5G48210, AT5G48510, AT5G48680, AT5G48690, AT5G48700, AT5G48710, AT5G48730, AT5G48740, AT5G49280, AT5G49320, AT5G49350, AT5G49640, AT5G49780, AT5G50230, AT5G51110, AT5G51180, AT5G51250, AT5G51260, AT5G51340, AT5G51360, AT5G51440, AT5G51470, AT5G51530, AT5G51540,
AT5G52090, AT5G52270, AT5G52330, AT5G52420, AT5G52480, AT5G52490, AT5G52780, AT5G52880, AT5G52940, AT5G53230, AT5G53240, AT5G53380, AT5G53451, AT5G53490, AT5G53592, AT5G53635, AT5G53650, AT5G53680, AT5G53700, AT5G53710, AT5G53720, AT5G53800, AT5G53960, AT5G54010, AT5G54062,
AT5G54100, AT5G54130, AT5G54340, AT5G54370, AT5G54375, AT5G54450, AT5G54820, AT5G54930, AT5G55055, AT5G55056, AT5G55060, AT5G55070, AT5G55150, AT5G55270, AT5G55330, AT5G55350, AT5G55450, AT5G55840, AT5G55980, AT5G56075, AT5G56350, AT5G56370, AT5G56400, AT5G56520, AT5G56560,
AT5G56690, AT5G56770, AT5G56790, AT5G56820, AT5G56890, AT5G56980, AT5G57000, AT5G57060, AT5G57080, AT5G57270, AT5G57345, AT5G57510, AT5G57535, AT5G57570, AT5G57640, AT5G57760, AT5G57820, AT5G57960, AT5G57970, AT5G58412, AT5G58450, AT5G58740, AT5G59060, AT5G59070, AT5G59450,
AT5G59530, AT5G59540, AT5G59613, AT5G59616, AT5G59670, AT5G59930, AT5G60000, AT5G60060, AT5G60070, AT5G60080, AT5G60520, AT5G60530, AT5G60570, AT5G60750, AT5G61090, AT5G61100, AT5G61110, AT5G61280, AT5G61360, AT5G61510, AT5G61880, AT5G62065, AT5G62300, AT5G62840, AT5G62865,
AT5G62970, AT5G63225, AT5G63690, AT5G64110, AT5G64190, AT5G64230, AT5G64500, AT5G64780, AT5G65030, AT5G65120, AT5G65130, AT5G65240, AT5G65274, AT5G65305, AT5G65660, AT5G65900, AT5G66070, AT5G66150, AT5G66890, AT5G67040, AT5G67385, AT5G67410, AT5G67540, AT5G67640, AT5MAT,
ATB' BETA, AtCDC48B, ATCHX5, ATCSLA15, ATG2, ATG8E, ATGLR1.2, ATL1F, ATL43, ATL4H, ATL6, ATL63, ATLIG4, ATMPK8, AtMT4a, ATNTH1, ATOEP16-4, AtPOT1b, ATPXG2, ATRER1C1, AtSec20, ATUBC2-1, ATYKT62, BAG2, BAM5,
BAM6, BAP2, BASL, BBX9, BCAT-1, BCAT-2, BCS1, BG3, BGAL15, BGAL8, BGAL9, BGLU33, BGLU46, BGLU5, BHLH100, BHLH101, bHLH39, BIGYIN, BIK1, BIM3, BIN4, BIP3, BIR6, BLH11, BLH3,
BLH5, BLT, BOR5, BPC6, BPM3, BPS3, BRH1, BRXL1, BT1, BUB3.1, BUB3.2, bZIP, BZIP24, bZIP42, bZIP43, bZIP52, bZIP68, bZIP75, c-NAD-MDH2, C/VIF1, C2, CA2, CAC2, CAD1, CAF2,
CAL, CAM3, CAO, CAP1, CASP5, CAT9, CAX1, CAX4, CAX6, CAX7, CB5-C, CBL3, CBL7, CCL, CDC20.4, CDC25, CDG1, CDKC;1, CEN2, CEP3, CER1, CER7, CFM3A, ChiC, CHLM,
CHR34, CHX2, CHX3, CID12, CIP4, CIPK13, CIPK17, CIPK19, CIPK21, ckl12, ckl8, CKS, CLE10, CLE12, CLE22, CLE40, CLE9, CLL1, CLPR4, CML30, CML43, CNGC15, CNGC16, CNGC7, CNX1,
COBL10, COBL11, CP12-2, CPK14, CPK16, CPK17, CPK18, CPK20, CPK22, CPK25, CPK26, CPK29, CPK34, CPK5, CPL2, CPL5, CPT, cPT5, cPT9, CRD1, CRF1, CRF3, CRF5, CRF6, CRF7,
CRF8, CRK12, CRK13, CRK16, CRK23, CRK26, CRK27, CRK30, CRK31, CRK36, CRK5, CRK6, CRK7, CRK8, CRL, CRR1, CRR28, CSD3, CSI1, CSLB01, CSLB02, CSLG1, CTL2, CXIP1, CXIP4,
CYC1BAT, CYCA3;3, CYCD7;1, CYP704A1, CYP704B1, CYP706A7, CYP709B2, CYP710A1, CYP718, CYP71B23, CYP71B3, CYP71B34, CYP71B38, CYP71B9, CYP72A15, CYP76C2, CYP76C4, CYP76G1, CYP82G1, CYP86C1, CYP86C2, CYP86C3, CYP86C4, CYP89A2, CYP89A6,
CYP94D1, CYP96A1, CYP96A11, CYP96A14P, CYP96A2, CYP96A5, CYSA, CYSB, DAL1, DAN1, DAR3, DAU1, DAZ2, DBE1, DBR1, DCAF1, DCL4, DEG3, DEG4, DET2, DFD, DG1, DGAT3, DGK1, DGS1,
DIN10, DIR6, DJ1A, DLAH, DML1, DMP7, DOR, DOX1, DPB, DPD1, DREB19, DRH1, DRL1, DRP4A, DRT112, DSPTP1, DWA2, DWF5, DYT1, E13L3, EBS3, EC1.2, EC1.3, ECHIA, ECT8,
EDA1, EDA24, EDA30, EDA36, EDA5, EIR1, EM1, EMB1030, EMB1270, emb1381, EMB2217, EMB2271, EMB2423, emb2731, emb2742, EMB2785, EMB3006, EMB3103, EMB3111, EMF1, ENA, ENO1, ENODL4, ENODL9, EP1,
EPR1, ERD14, ERD7, ERL1, ERO1, ESE3, ESL1, ESP, ETG1, EXO70D1, EXO70G2, EXO70H1, EXO70H2, EXO70H6, EXO70H8, EXPA10, EXPA11, EXPA12, EXPB2, EYE, FAB1B, FACT, FAD3, FAD5, FAP1,
FAP3, FAR7, FDM3, FH3, FHY1, FIP2, FKBP13, FLA11, FLA12, FLA17, FLA2, FLA21, FLS2, FLS5, FRS5, ftsh10, FTSH12, FUM2, FUT10, FUT11, G18F, G3Pp2, GA2OX2, GA2OX8, GAD5,
GAPC1, GASA2, GATA19, GATA23, GATB, GAUT14, GAUT2, GC2, GC4, GCD1, GCL2, GDPD2, GEA6, GER1, GEX1, GEX3, GFAT, GGPS2, GGT3, GH9B15, GH9B16, GIP2, GL2, GLB3, GLP10,
GLP4, GLP9, GLR2.4, GLR2.9, GLTP1, GLYI8, GNA1, GNL2, GolS4, GPAT1, GPX2, GPX3, GR-RBP5, GRF8, GRH1, GRP16, GRP19, GSNAP, GSTF12, GSTF4, GSTF7, GSTU14, GSTU2, GSTU22, GSTU23,
GSTU25, GSTU7, GSTU9, GT13, GTE2, GTE3, GulLO7, HA4, HA8, HAC12, HAC2, HAM3, HB-7, HB16, HB2, HBT, HCD1, HCF136, HCF173, HDA18, HDA2, HDG7, HDH, HEMA2, HEMA3,
HEMB1, hemf2, HGO, HIPL2, HIR1, HIR2, HIS1-3, HKT1, HLECRK, HLS1, HMA2, HMGB1, HMT-1, HO4, HOG1, HOL2, HOS3-1, HSBP, HSF4, HSFC1, HSP23.6-MITO, HSP60, Hsp70-2, HT1, HVA22B,
HVA22J, IAA10, IAA18, IAA29, IAA33, ICK1, IDA, IDD12, IDH-IV, IDL1, IGMT1, IGMT4, ILL5, ILR2, INP1, iPGAM2, IPT2, IQD26, Iqd4, IQD5, IRE, IREG1, IRX15-L, IRX3, IRX6,
IRX9, ISA1, JAC1, JP630, KAC2, KEA1, KEG, KEU, KLCR1, KPL, KRP6, KT1, LAC12, LAC17, LAC5, LAC7, LAP3, LAS, LCB1, LCBK1, LCR2, LCR32, LCR38, LCR54, LCR76,
LCR81, LDL1, LEA3, LEA4-5, LGT5, LGT8, LHCA3, LHCB3, LIN2, LIP1, LOG3, LOG5, LPLAT2, LpxD1, LrgB, LRX1, LSF1, LSMT-L, LTL1, LTP12, LUL2, LZF1, MAMI, MAN6, MAP1B,
MAP1D, MAP2B, MAP65-2, MAP65-8, MAP65-9, MBF1A, MC5, MC6, MC9, MEB1, MEE66, MEE69, MEF14, MEF18, MEF22, MES15, MGD1, MGP4, MIF3, MIOX2, MIR156h, MIR167c, MIR172b, MIR172d, MIR398c,
MIR399c, MIR416, MIR778, MIR780, MIR822, MIR830, MIR842, MIR846, MIR847, MIR853, MKK8, ML3, MLO14, MLP168, MNS2, MO1, MOL1, MOP10, MPK20, MRH6, MRL7-L, MS2, MSRA5, mtACP2, mtHsc70-1,
MTM1, MTPB1, MUB6, MYB115, MYB119, MYB120, MYB16, MYB31, MYB36, MYB40, MYB45, MYB46, MYB49, MYB59, MYB64, MYB76, MYB83, NAC006, NAC010, NAC011, NAC023, NAC024, NAC041, NAC042, NAC046,
NAC050, NAC052, NAC053, NAC057, NAC062, NAC071, NAC073, NAC074, NAC077, NAC088, NAC090, NAC094, NAC095, NACA5, NADP-ME3, NAKR1, NAP1;4, NAP7, NAPRT1, NBP35, NCED9, NDA1, NDB3, NDB4, Nek7,
NF-YB3, NF-YB5, NF-YB8, NF-YC5, NFS1, NFU5, NIC3, NIK1, NIP1, NMT1, NPC4, NRAMP6, NRPD1A, NRT1.7, NTH2, NTL, NTRB, NUC-L2, NUDT24, NYC1, OASA2, OCT5, OEP6, OFP11, OFP17,
OFP3, OFP4, OFP8, OPT5, ORA47, OTP86, OVA5, p24beta2, PAB1, PAC, PANC, PAP1, PAP22, PAP28, PARC6, PARP1, PBL1, PCAP1, PCB2, PD1, PDE247, PDK1, PDLP7, PDLP8, PEPC1,
PER64, PERK11, PERK14, PERK5, PEX11D, PFS2, PGK, PGLP2, PGSIP1, PHB4, PHB5, PHB7, PHE1, PHOT1, Phox1, PHT1;5, PHYE, PI, PI4K GAMMA 1, PIF7, PIMT2, PIPK11, PIRL3, PIRL6, PKS1,
PKS2, PKT4, PLA2-GAMMA, PLDALPHA3, PLL5, PLSP1, PMP22, PMS1, PMT1, PMT2, PNP-A, POP2, PP2-A2, PP2C5, PPa3, PPa5, PPD5, PPR336, PQL3, PRA1.A3, PRA1.B4, PRA1.B6, PRA7, PRA8, PREP1,
PRK5, PRMT10, PRMT6, PRN, PROPEP5, PRPL11, PRXCA, PSAH2, PSF2, PSKR2, PTAC16, PTEN1, PTR5, PUB15, PUM21, PUM22, PUP16, PUP6, PUR7, PYD1, PYD4, PYL7, PYR6, QUA1, QWRF4,
QWRF7, RAB1A, RAB28, RABA1d, RABB1a, RABE1e, RAD9, RALF23, RALFL19, RALFL20, RALFL32, RALFL5, RAP2.4, RBL, RBL2, RBL4, RBOHB, RDUF1, REM22, RFC1, RGP3, RHL41, RHS14, RHS6, RHS8,
RIC2, RIC5, RID2, RKD2, RKD4, RKD5, RL5, RLM1, RLM3, RLP20, RLP21, RLP24, RLP30, RLP36, RLP47, RLP48, RLP50, RLP54, RLP55, RLP7, RMR1, ROC4, ROD1, ROP1, ROPGEF10,
ROPGEF8, ROPGEF9, RPB5E, RPD1, RPL12-B, RPL24A, RPS17, RR16, RR17, RR20, RRP41, RTFL11, RTFL19, RTFL9, RTM2, RTM3, RUG3, RUXF, RWA1, SAG29, SAL2, SAMBA, SARA1A, SAUR15, SAUR20,
SAUR26, SAUR27, SAUR28, SAUR29, SCE1, SCL21, SCP2, scpl28, scpl6, SCPL7, SCRL1, SCRL23, SCRL27, SDG35, SDG38, SDH1-2, SDP1, SDR4, SEC15A, SEF, SERAT2;1, SETH1, SFH12, SHB1, SHH1,
SHOT1, SHT, SIP1, SIP4, SIS3, SK10, SK13, SK19, SK21, SK42, SK5, SK6, SKIP5, sks10, sks13, sks14, SLAH1, SLAH2, SLK2, SMAP2, smB, SmD3, SMP1, SNC1, SNI1,
SNL1, SNRK2-8, SOT12, SP1L2, SP1L5, SPL4, SPL5, SPP1, SPP2, SPPL2, SPPL5, SPS2F, SPS3F, SPT, SPT1, SQS2, SRD2, SRF4, SRO3, SRP2, SSL1, ST4C, STE14A, STH, STN1,
STP11, STP6, SUC7, SUC9, SUMO1, SUN1, SUN2, SUS1, SVL4, SVL5, SWI1, SYD, SYP112, SYP131, SYP52, SYTD, TAF11b, TAPX, TBL13, TBL19, TBL3, TBL34, TBL43, TCP10, TDX,
TES, TET13, TET14, TFIIB, TGA9, TH1, THH1, Tic20-IV, TIFY8, TIL, TIM, TIM17-1, TIM50, TOC33, TOC75-I, TOM40, TOP1BETA, TPK4, TPPG, TPPH, TPR12, TPR13, TPS02, TPX1, TPX2,
TRANS11, TRFL1, TRFL2, TRFL4, TRM14, TRM3, TRM30, TRM6, TRP1, TRXF2, TSD2, TSF, TSO1, TTL4, TUA5, TUB4, TY1, U12, U1A, U49.1, U6-29, UBC29, UBC30, UBP11, UBQ12,
UCP2, UF3GT, UGD2, UGE3, UGLYAH, UGT71B1, UGT71C4, UGT73C6, UGT73D1, UGT74B1, UGT75B1, UGT76C1, UGT85A1, UGT87A2, UKL5, UMAMIT20, UNE14, UNE17, UPI, UPS1, URH2, UXS3, VAB2, VAG2, VAT1,
VDD, VEL1, VIP4, VPS9B, VSR5, VSR7, WAK3, WAK5, WAKL5, WDL1, WHY1, WIH3, WOX10, WOX11, WRKY18, WRKY20, WRKY25, WRKY75, WRNEXO, WVD2, XBAT34, XGD1, XIC, XIE, XIJ,
XIP1, XRCC3, XTH13, XTH17, XTH18, XTH19, XTH3, XTR6, XYLT, YKT61, YSL2, YUC7, YUC8, ZAT11, ZAT7, ZCF37, ZF2, ZIP4, ZR3, ZW9
